# regulation of cytoplasmic translation

Organism: Candidozyma auris
Source: Gene Ontology annotations
Aspect: biological process
Evidence codes: IEA electronic annotation

Any process that modulates the frequency, rate or extent of cytoplasmic translation.

Genes annotated directly (1):
- B9J08_005458: acts upstream of or within, IEA

Further genes annotated to more specific terms (5):
- B9J08_001138
- B9J08_002124
- B9J08_003589
- B9J08_004369
- B9J08_005412

Identifier: GO:2000765
Parent terms: is a regulation of translation
Regulates: regulates cytoplasmic translation
Child terms with annotated genes: regulation of cytoplasmic translational initiation (4); regulation of cytoplasmic translation in response to stress (3); positive regulation of cytoplasmic translation (1)
